acylglycerol catabolic process (GO:0046464)
Caenorhabditis elegans, WormEnrichr library GO Biological Process GeneRIF Predicted zscore

Set type: genes predicted for the term from their co-expression with genes already linked to it

Genes (200):
hrg-11.3 gtl-1 cpz-2 mca-3 lec-5 sma-10 math-26 vps-54 larp-1 srdh-1 saeg-1 ceh-18 rpl-13A hipr-1 ipgm-1 T04A8.7 pygl-1 rpl-6 cpl-1 gyf-1 azin-1 asp-3 ipla-7 irg-7 B0303.11
K02F3.2 pld-1 cpna-1 rps-3A rabx-5 F40F8.5 pyc-1 itx-1 rps-2 F28C1.3 unc-116 nxf-1 mma-1 asp-5 nep-2 lip-1 pod-2 scav-2 acl-7 nkb-1 tpi-1 adt-2 cah-3 rps-10 cgt-2
ZK121.2 ears-1 ifb-2 rps-7 rpl-17 C49A9.9 kcc-2 egl-10 ncs-2 F49E2.2 rpl-15 Y37E3.17 F22E12.1 sec-24.1 spl-3 fbl-1 fshr-1 klf-1 eelo-2 camt-1 C05D2.8 mars-1 rps-5 cdap-2 csq-1
kola-2 rpl-19 hxk-2 nhr-5 ifo-1 gck-3 wars-1 dlk-1 imph-1 cnt-1 pmt-1 copb-1 T28F3.8 scyl-1 R148.3 rpl-5 itr-1 hpo-34 erm-1 abt-4 drh-2 catp-7 rps-6 egl-4 tsg-101
hsp-6 flp-6 T02C5.1 C44H9.5 F59E12.16 egl-8 rpl-13 ogdh-1 scpl-1 vgln-1 tyr-6 ptr-24 B0546.3 Y47G6A.5 mans-2 vha-6 nhr-27 bar-1 gdh-1 kola-5 rps-14 rps-11 rack-1 acy-4 pgp-11
aco-2 K09E9.1 bcat-1 F46G10.2 unc-11 tax-6 F56F10.1 rps-18 rps-4 tre-4 ptpn-22 pitr-1 chc-1 fard-1 pkc-1 tsn-1 math-3 trak-1 asp-6 rps-3 glt-1 rpl-7 kdin-1 aagr-2 ugt-17
eat-6 smp-2 sbp-1 spl-1 T19D12.2 cct-3 Y43C5A.2 Y53F4B.18 rde-12 hsp-1 rpl-9 Y71G10AR.4 ampd-1 cest-4 cest-26 pcp-1 unk-1 tkt-1 cyld-1 rpl-18 Y32F6A.4 gsy-1 fat-2 sulp-7 rpl-8
hlh-11 rpl-21 T21C9.6 rpsa-1 C32F10.8 lys-8 tars-1 K02D10.1 pes-7 rskn-2 fce-1 T19D12.6 rpl-4 hpo-11 klp-4 alh-8 gcy-28 akap-1 gpdh-3 hum-1 nkb-3 tbc-14 rme-1 rpl-24 gldi-2
